Organism: Mus musculus
Source: miEAA, GO Annotations indirect mature

microRNAs (1):
mmu-miR-5110

microRNA set: globus pallidus development (GO:0021759)
